GO term: negative regulation of response to endoplasmic reticulum stress
Species: Sus scrofa
Database: Gene Ontology annotations
Description: Any process that stops, prevents or reduces the frequency, rate or extent of a response to endoplasmic reticulum stress.
Identifier: GO:1903573
Synonyms: down regulation of cellular response to endoplasmic reticulum stress; down regulation of ER stress response; down regulation of response to endoplasmic reticulum stress; down regulation of response to ER stress; down-regulation of cellular response to endoplasmic reticulum stress; down-regulation of ER stress response
Parent terms: is a negative regulation of cellular process; is a negative regulation of response to stimulus; is a regulation of response to endoplasmic reticulum stress
Regulates: negatively regulates response to endoplasmic reticulum stress
Child terms with annotated genes: negative regulation of endoplasmic reticulum unfolded protein response (11); negative regulation of endoplasmic reticulum stress-induced intrinsic apoptotic signaling pathway (9); negative regulation of ERAD pathway (4)
Aspect: biological process
Evidence codes: IEA electronic annotation

Genes annotated directly: involved in, IEA (6):
- ALOX5 (arachidonate 5-lipoxygenase)
- AQP11 (aquaporin 11)
- CLU (clusterin)
- LPCAT3 (lysophosphatidylcholine acyltransferase 3)
- NR1H3 (nuclear receptor subfamily 1 group H member 3)
- WFS1 (wolframin ER transmembrane glycoprotein)

Further genes annotated to more specific terms (20):
AKT3, ATAD3A, ATF6B, BCL2L1, BFAR, CREB3, DDRGK1, HERPUD1, HSPA5, LRRK2, NCK1, PTPN1, SELENOS, SVIP, SYVN1, TMBIM6, UFL1, USP14, USP25, XBP1
